Organism: Mus musculus
Source: miEAA, GO Annotations indirect mature

microRNAs (21):
mmu-miR-1192, mmu-miR-1195, mmu-miR-17-5p, mmu-miR-190a-5p, mmu-miR-21a-5p, mmu-miR-223-3p, mmu-miR-24-3p, mmu-miR-29c-3p, mmu-miR-3089-5p, mmu-miR-340-5p, mmu-miR-342-3p, mmu-miR-377-3p, mmu-miR-3965, mmu-miR-425-5p, mmu-miR-451a, mmu-miR-495-3p, mmu-miR-5106, mmu-miR-665-3p, mmu-miR-694, mmu-miR-706, mmu-miR-758-3p

microRNA set: regulation of DNA strand elongation (GO:0060382)
